Organism: Homo sapiens
Source: Enrichr library Jensen TISSUES
Set type: genes or proteins expressed in a tissue or cell type
Resource: http://tissues.jensenlab.org/

Genes (13):
- AMN (amnion associated transmembrane protein)
- ARID5B (AT-rich interaction domain 5B)
- ATP1B1 (ATPase Na+/K+ transporting subunit beta 1)
- CIMAP3 (ciliary microtubule associated protein 3)
- CPEB3 (cytoplasmic polyadenylation element binding protein 3)
- DNAH9 (dynein axonemal heavy chain 9)
- DNAJC15 (DnaJ heat shock protein family (Hsp40) member C15)
- EFHC1 (EF-hand domain containing 1)
- GLIS3 (GLIS family zinc finger 3)
- IFT70B (intraflagellar transport 70B)
- MECR (mitochondrial trans-2-enoyl-CoA reductase)
- RGN (regucalcin)
- TEKT1 (tektin 1)

Gene list: Pronephric_tubule
